Organism: Mus musculus
Source: RegNetwork

Targets (172):
Pif1, Tmem178, Vta1, Mthfd2, Kcne5, Atg9b, Sel1l3, Plxdc2, Tbp, Hoxd3os1, Lrp12, Ro60, Scn11a, Hoxb6, Pkd2, Tmx1, Ctbp2, Trmt112, Morc4, Abcc4, Mospd1, Lyn, Gmnc, Mtch1, Trim25,
Pam, Sp9, Slco3a1, Kxd1, Kcne4, Arid4b, Ctnnb1, Glipr2, Dhx15, Fign, Nudt12os, Klhl31, Nr2f2, Atg101, Brk1, Cdx2, Med1, Magi1, Dazap1, Peli1, Esco1, Fstl4, Rnf214, Fzd5, Rab38,
Sdr42e1, Anapc5, Pdcd7, Mef2c, Gja1, Metap1, Fkbp15, Gskip, Zfand5, Kcna1, Pum1, Fam220a, Dpp8, Ms4a6b, Rgr, Oprk1, Tmem68, Mims1, Dtna, Edn2, Ppp1r17, Klb, Dnajc25, Snapc1, Washc3,
Adam22, Rab3b, Dap, Srek1, Ccnj, Naga, Ptpn2, Timeless, Sp4, Zc3h13, Shisa6, Spesp1, Adra1a, Bloc1s6, Dnajb11, Gmfb, Kcnj11, Twsg1, Cngb3, Nr3c2, Parp8, Gem, Mtmr4, Gcn1, Lrguk,
Egflam, Mmp9, Rpap3, Zic3, Rbm39, Nxph1, Apc, Sla2, E2f8, Krt27, 4921539E11Rik, Tsc22d1, Uba1, Abhd1, Lrba, Pawr, Mid2, Ccnl1, Cflar, Eef2k, Rab11fip4, Sybu, Pigh, Faim, Lrrc56,
Myo9a, Tm9sf4, Ibsp, Cbx3, Rnf114, Lypla2, Apcdd1, Gxylt2, Prkaa2, As3mt, Dnajc12, AI593442, Dgkb, Snx31, Sh2d3c, Rbm15b, Blcap, BC048671, Zfp367, Inhbe, Dicer1, Rwdd3, Gabrg1, Smg9, Rtl1,
Cst8, Sesn2, Serping1, Styx, Zfp503, Ppm1l, Nectin3, Bak1, Slc35f6, Ccng2, Srrm2, Mid1ip1, Phf20l1, Lonrf1, Rab28, Lamp5, Caprin1, Tcerg1, Atg4a, Pla2g10, Synj2, Ep300

Regulator: mmu-miR-434-3p
